# positive regulation of cold-induced thermogenesis

Organism: Homo sapiens
Source: miEAA, miRPathDB GO Biological process mature

microRNAs (8):
hsa-miR-125a-5p, hsa-miR-126-3p, hsa-miR-133a-3p, hsa-miR-133b, hsa-miR-135a-5p, hsa-miR-205-5p, hsa-miR-206, hsa-miR-425-3p
